Organism: Homo sapiens
Source: miEAA, NPInter mature

microRNAs (10):
hsa-miR-500a-3p, hsa-miR-141-3p, hsa-miR-489-3p, hsa-miR-30b-3p, hsa-miR-181b-3p, hsa-miR-1251-5p, hsa-miR-532-3p, hsa-miR-9-5p, hsa-miR-4262, hsa-miR-200a-5p

microRNA set: NFXL1
